TLX3 (T cell leukemia homeobox 3)
Homo sapiens, ChEA3 tissue library, upper GI

Content: genes co-expressed with the factor in samples of this tissue

Co-expressed genes (300):
RP3-384D21.2, GAL3ST3, MYEF2, CKS1BP7, KCNH1, DLX2, AC005014.5, RPL21P47, AKR1B1P7, RP11-351O1.3, RP11-231N9.1, PHF21B, NONOP2, TDRKH, RP11-530A18.1, CDH9, RP11-1212A22.7, CELF3, FBP1, DAP3P1, PCDHA14, RP11-289K10.1, SV2B, CSNK1A1L, HMGB1P31,
SH2D3C, TRAPPC14, SUGT1P2, ASCL1, RPL30P2, RP11-715J22.1, RPS15AP5, FAXC, VSTM2L, CHRNA5, PIRT, TRIM26BP, MAGI2, CAMK1G, ARSD, RND2, RP11-5P22.1, SCX, RP11-124G5.1, GMEB1, RP11-568J23.1, NPPA, ASPDH, LRRC9, ZFPL1,
BRDT, HMGB1P28, RP3-514P16.1, CXXC4, RLIMP1, RP11-1415C14.3, DIXDC1, SIAH1, NFU1P2, HOXB3, GRIK2, DYNC1I2, HDAC9, RAB3C, DNAJB1P1, TOX2, RPS3P6, ZNF704, XKR7, SHCBP1L, TCERG1L, SLC30A10, RPS27P25, ZNF182, SGCG,
PTH2R, PLA2G5, CTRL, TMEM178B, AC011380.8, RNF34, RAB6B, C19orf47, HABP4, RP11-220D10.1, MLYCD, TUBA1A, CELF5, ZNHIT2, AMIGO1, ANAPC13, BMS1P13, C2orf80, RP11-558O12.1, TEX10, OGDHL, AC018755.16, ELAC1, SPRYD7, FMN2,
PLN, DPYSL2, TUBB2A, CLIC6, MESP1, RPL10L, NYAP2, PAX3, RPL17P49, MARCKSL1, HMSD, SYT1, PPP1R3E, SKIDA1, CLDN19, NICOL1, PPM1E, RP11-415K20.1, EPHA10, RTN3, MEIS1, NPDC1, HTR1DP1, ZFP82, SGK2,
KIAA0408, CALM1P1, TUSC1, MOAP1, PKIA, RP11-350O14.18, ALK, TMTC4, ADCY1, PACSIN1, CTD-2331H12.8, CPLX2, STXBP1, SPSB4, TUBB3, GRIA2, NEIL2, HCN3, COX20, SPDYE19P, CDH6, ZHX2, CNTROB, PMCHL1, DISP3,
ACVR2B, TPPP, UBE2SP2, HMX2, TBC1D30, LHX2, KMT5C, LMNTD1, PRORY, RP11-147I3.1, BMERB1, SCG2, CHRFAM7A, FRY, DZANK1, GUSBP1, AMIGO3, SNRPN, RP11-475I24.1, HAGHL, ZCCHC18, REEP6, MYNN, SNAP25, AASDHPPT,
PGAP4, PRCD, RP11-229P13.27, RYBP, TBX19, WASH5P, ELAVL3, LEPROTL1, RP11-457M11.6, PAQR8, DNAJC24, TRIM36, DHRS4, RP11-203I2.2, MARCHF11, RPS26P54, FIMP1, PCDHB18P, DCTN6, RUNDC3B, USP2, TMEM81, PRR36, ENO2, NPM2,
ABCD2, SGIP1, RP11-401N16.2, PPID, SVOP, GOLGA6L5P, ZMIZ1, OBSCN-AS1, RP11-341N2.5, EEF1A1P15, RPSAP54, ADAMTS13, GAP43, LUC7L3, ANKRD29, CLASP2, DIRAS2, PIANP, ATP11A, APLP1, RAB1A, AKAP6, RAB17, LPXN, CCL15,
CEP89, UBL7, CCDC82, RGS11, PDCD2L, NXNL1, CADM1, MACIR, CACNA2D1, B3GALT2, P2RX3, NUMBL, UCHL1, MED14, FXYD7, PDLIM5, NOL3, SOBP, TEX13C, EPHX2, ATRNL1, LARS2, PODXL2, TRAF5, STMN4,
DNAAF19, SSBP3, SARAF, DDX50P1, PCNP, RIMS3, DBT, SARM1, SLX9, BMS1P11, HSPH1, BSDC1, CUL5, RPL7AP66, TUBB2B, OLA1P2, C14orf132, SLIT1, PTPN4, CCZ1, HOMEZ, SCAMP5, SP5, MEN1, RP11-298C3.2,
ARV1, CTD-2312P21.1, CCDC171, RTN1, FNBP1L, MORN4, SLC46A3, GTF2E1, DCX, ARHGDIG, DLG2, OTOA, TTLL6, AC010733.5, NDUFB6, RP11-543B16.1, ZHX1-C8orf76, RP11-345K20.2, PHACTR3, RP1-179P9.3, PFN2, AL645728.1, ZC2HC1A, RPL34P1, FOXI3
